# circulatory system development

Organism: Sus scrofa
Source: Gene Ontology annotations
Aspect: biological process
Further genes annotated only to more specific terms: 352
Evidence codes: IBA biological aspect of ancestor; IEA electronic annotation; ISS sequence or structural similarity

The process whose specific outcome is the progression of the circulatory system over time, from its formation to the mature structure. The circulatory system is the organ system that passes nutrients (such as amino acids and electrolytes), gases, hormones, blood cells, etc. to and from cells in the body to help fight diseases and help stabilize body temperature and pH to maintain homeostasis.

Genes annotated directly (5):
- CRB2 (crumbs cell polarity complex component 2): involved in, ISS (happens during gastrulation); IEA
- HEY1 (hes related family bHLH transcription factor with YRPW motif 1): involved in, IBA; IEA
- HEY2 (hes related family bHLH transcription factor with YRPW motif 2): involved in, IBA; IEA
- SLC2A10 (solute carrier family 2 member 10): involved in, IBA; IEA
- SLC2A12 (solute carrier family 2 member 12): involved in, IBA

Genes annotated directly: involved in, IEA (6):
HEYL, HSPG2, LAMA1, NXN, SLIT2, WT1

Identifier: GO:0072359
Parent terms: is a system development; is a animal gross anatomical part developmental process
Child terms with annotated genes: vasculature development (207); heart development (208)
